axon extension (GO:0048675)
Caenorhabditis elegans, WormEnrichr library GO Biological Process AutoRIF

Set type: genes linked to the term through PubMed papers that mention both

Genes (71):
lig-4, lev-11, madd-4, unc-73, unc-75, ifb-1, mig-6, rad-8, tba-1, pros-1, unc-64, sem-5, hlh-17, dlk-1, gsa-1, fsn-1, lin-17, mls-2, egl-19, vang-1, glo-4, let-502, sax-7, fkh-9, spon-1,
nduf-2.2, sax-2, egl-44, ced-10, unc-119, hrg-11.3, rpm-1, unc-54, unc-51, dgn-1, egl-15, ykt-6, unc-44, sax-3, aak-2, F46C5.9, rsks-1, sax-1, unc-61, prkl-1, unc-40, gck-3, eva-1, unc-33, let-756,
vab-3, unc-5, hlh-16, daf-6, unc-59, daf-12, rhgf-1, unc-34, unc-53, vab-1, mig-10, unc-31, mec-3, unc-6, ptr-10, daf-2, daf-16, tbb-2, madd-2, slt-1, unc-115
